leber optic atrophy
Homo sapiens, Harmonizome dataset HPO Gene-Disease Associations

Degeneration of retinal ganglion cells and their axons. (Human Phenotype Ontology, HP_0001112)

Link: http://compbio.charite.de/hpoweb/showterm?id=HP:0001112
Set type: phenotype
Association: gene-phenotype associations by mapping disease genes to disease phenotypes
Measurement: association by data aggregation

Genes (7):
MT-CO1, MT-CO3, MT-CYB, MT-ND1, MT-ND2, MT-ND5, MT-ND6
